Organism: Homo sapiens
Source: Gene Ontology annotations
Aspect: biological process
Evidence codes: IBA biological aspect of ancestor; IDA direct assay; IEA electronic annotation; ISS sequence or structural similarity

Genes annotated directly (10):
- PPT1 (palmitoyl-protein thioesterase 1): involved in, IDA PMID:8816748
- ACADL (acyl-CoA dehydrogenase long chain): involved in, ISS
- APOA4 (apolipoprotein A4): involved in, IDA PMID:3095477
- LIPH (lipase H): involved in, IDA PMID:12963729; IBA; IEA
- MGST2 (microsomal glutathione S-transferase 2): involved in, IDA (has input 5-HPETE; has input 15-HPETE; has input 13-HPODE; has input (9Z,11E,13R,15Z)-13-hydroperoxyoctadecatrienoic acid) PMID:23409838
- PLA2G1B (phospholipase A2 group IB): involved in, IDA PMID:7060561; IEA
- PLA1A (phospholipase A1 member A): involved in, IBA
- LIPI (lipase I): involved in, IDA PMID:12963729; IBA; IEA
- LIPE (lipase E, hormone sensitive type): involved in, IEA; ISS
- PLIN1 (perilipin 1): involved in, IBA

Genes annotated directly: involved in, IEA (28):
ADORA1 CLPS CLPSL1 CLPSL2 HEXA HEXB LPL LRCOL1 NUDT19 OC90 PLA2G10 PLA2G12A PLA2G12B PLA2G2A PLA2G2C PLA2G2D PLA2G2E PLA2G2F PLA2G5 PLCB1 PLCB2 PLCB3 PLCB4 PNPLA1 PNPLA2
PNPLA3 PNPLA4 PNPLA5

Genes annotated directly: involved in, ISS; IEA (5):
ABHD15 CYP1B1 PLAAT3 SIRT2 SMPDL3B

Further genes annotated to more specific terms (227):
AADAC, ABCD1, ABCD2, ABCD3, ABCD4, ABHD1, ABHD12, ABHD12B, ABHD16A, ABHD16B, ABHD2, ABHD3, ABHD6, ACAA1, ACAA2, ACAD10, ACAD11, ACADM, ACADS, ACADVL, ACAT1, ACBD5, ACER1, ACER2, ACER3,
ACOT7, ACOT8, ACOX1, ACOX2, ACOX3, ACOXL, ADHFE1, ADIPOQ, ADTRP, AIG1, AKR1B10, AKR1C3, AKR1D1, ALDH3B1, ALDH3B2, AMACR, ANGPTL3, AOAH, APOA2, APOA5, APOC3, ARSA, ASAH1, ASAH2, ASAH2B,
AUH, BCO1, BCO2, BDH2, CEL, CES1, CES1P1, CPS1, CPT1A, CPT1B, CPT2, CRAT, CROT, CYP19A1, CYP1A1, CYP1A2, CYP24A1, CYP26A1, CYP26B1, CYP26C1, CYP27A1, CYP27B1, CYP2W1, CYP39A1, CYP3A4,
CYP46A1, CYP4A11, CYP4F12, CYP4F2, CYP4F3, CYP7A1, DAGLA, DAGLB, DECR1, DECR2, DGKD, DPEP1, DPEP2, DPEP3, ECH1, ECHDC1, ECHDC2, ECHS1, ECI1, ECI2, EHHADH, ENPP2, ENPP6, ENPP7, ETFA,
ETFB, ETFDH, FAAH, FABP1, FABP12, FABP2, FABP3, FABP4, FABP5, FABP6, FABP7, FABP9, FGF23, FITM2, FUCA1, GALC, GBA1, GBA2, GBA3, GCDH, GDE1, GDPD1, GDPD3, GLA, GLB1,
GM2A, GPCPD1, GPIHBP1, HACL1, HACL2, HADH, HADHA, HADHB, HAO1, HPGD, HSD11B1, HSD17B10, HSD17B11, HSD17B4, HSD17B6, INPP5F, IVD, LCT, LEP, LIPC, LIPG, LOC344967, LPIN1, LPIN2, LPIN3,
LYPLA2, M6PR, MCAT, MCEE, MGLL, MMUT, MTLN, NAGA, NEU1, NEU2, NEU3, NEU4, NUDT7, NUDT8, OXCT1, OXCT2, PAFAH1B1, PAFAH1B2, PAFAH1B3, PCCA, PCCB, PEX13, PEX2, PHYH, PLA2G15,
PLA2G4A, PLA2G4B, PLA2G4C, PLA2G4D, PLA2G4E, PLA2G4F, PLA2G6, PLA2G7, PLB1, PLCG1, PLCG2, PLD1, PLD2, PLPP1, PLPP2, PLPP3, PLPP6, PNLIP, PNLIPRP1, PNLIPRP2, PNLIPRP3, PNPLA6, PNPLA7, PNPLA8, PPARD,
PRDX6, PSAP, PTGR1, SCARB2, SCARF1, SCP2, SGPL1, SGPP1, SGPP2, SLC25A17, SLC27A2, SMPD1, SMPD2, SMPD3, SMPD4, SNX17, SPHK1, SPP1, SRD5A1, SRD5A2, STS, SULT1E1, SUMF1, SUMF2, SYNJ1,
VPS54, YWHAH

GO term: lipid catabolic process
The chemical reactions and pathways resulting in the breakdown of lipids, compounds soluble in an organic solvent but not, or sparingly, in an aqueous solvent.
Identifier: GO:0016042
Synonyms: lipid breakdown; lipid catabolism; lipid degradation; lipolysis
Parent terms: is a lipid metabolic process; is a catabolic process
Child terms with annotated genes: steroid catabolic process (24); isoprenoid catabolic process (9); fatty acid catabolic process (82); lipopolysaccharide catabolic process (1); phospholipid catabolic process (50); glycolipid catabolic process (25); sphingolipid catabolic process (44); glycerolipid catabolic process (69); fatty acid derivative catabolic process (21)
